glucose transmembrane transporter activity (GO:0005355)
Mus musculus, miEAA, GO Annotations indirect mature

microRNAs (43):
mmu-miR-466m-3p, mmu-miR-329-3p, mmu-miR-466m-5p, mmu-miR-1195, mmu-miR-3103-3p, mmu-miR-196a-5p, mmu-miR-706, mmu-miR-669h-5p, mmu-miR-29a-3p, mmu-miR-3089-5p, mmu-miR-324-5p, mmu-miR-466a-5p, mmu-miR-466p-5p, mmu-miR-466o-3p, mmu-miR-804, mmu-miR-709, mmu-miR-3076-3p, mmu-miR-1839-5p, mmu-miR-10b-5p, mmu-miR-1187, mmu-miR-298-5p, mmu-miR-466j, mmu-miR-320-3p, mmu-miR-665-3p, mmu-miR-466n-5p,
mmu-miR-669m-5p, mmu-miR-339-5p, mmu-miR-3470b, mmu-let-7b-5p, mmu-miR-327, mmu-miR-340-5p, mmu-miR-196b-5p, mmu-miR-207, mmu-miR-1967, mmu-miR-876-5p, mmu-miR-3473c, mmu-miR-466e-5p, mmu-miR-692, mmu-miR-466h-5p, mmu-miR-10a-5p, mmu-miR-362-3p, mmu-miR-15a-5p, mmu-miR-297a-5p
